# BI00133844

Organism: Homo sapiens
Source: Probes & Drugs

Targets (22):
- BLK (BLK proto-oncogene, Src family tyrosine kinase): inhibitor
- EGFR (epidermal growth factor receptor): inhibitor; biochemical pActivity 7.81
- EPHA1 (EPH receptor A1): inhibitor; biochemical pActivity 6.39
- EPHA2 (EPH receptor A2): inhibitor; biochemical pActivity 5.98
- EPHA4 (EPH receptor A4): inhibitor; biochemical pActivity 6.05
- EPHA5 (EPH receptor A5): inhibitor; biochemical pActivity 5.96
- EPHA6 (EPH receptor A6): inhibitor
- EPHA7 (EPH receptor A7): inhibitor; biochemical pActivity 5.75
- EPHB2 (EPH receptor B2): inhibitor; biochemical pActivity 5.92
- EPHB4 (EPH receptor B4): inhibitor; biochemical pActivity 6.48
- ERBB2 (erb-b2 receptor tyrosine kinase 2): inhibitor
- ERBB4 (erb-b2 receptor tyrosine kinase 4): inhibitor
- FLT4 (fms related receptor tyrosine kinase 4): inhibitor; biochemical pActivity 5.79
- HCK (HCK proto-oncogene, Src family tyrosine kinase): inhibitor
- LCK (LCK proto-oncogene, Src family tyrosine kinase): inhibitor
- LYN (LYN proto-oncogene, Src family tyrosine kinase): inhibitor
- MAP2K5 (mitogen-activated protein kinase kinase 5): inhibitor
- MAPK14 (mitogen-activated protein kinase 14): inhibitor; biochemical pActivity 5.79
- MAPKAPK2 (MAPK activated protein kinase 2): inhibitor; biochemical pActivity 5.89
- NNT (nicotinamide nucleotide transhydrogenase): inhibitor; biochemical pActivity 5.74
- RET (ret proto-oncogene): inhibitor; biochemical pActivity 7.0
- SRC (SRC proto-oncogene, non-receptor tyrosine kinase): inhibitor
